# Tumor necrosis factor receptor 1 associated periodic syndrome

Organism: Homo sapiens
Source: Orphanet rare diseases and associated genes

Tumor necrosis factor receptor 1 associated periodic syndrome (TRAPS) is a periodic fever syndrome, characterized by recurrent fever, arthralgia, myalgia and tender skin lesions lasting for 1 to 3 weeks, associated with skin, joint, ocular and serosal inflammation and complicated by secondary amyloidosis.

Associated genes (1):
- TNFRSF1A (TNF receptor superfamily member 1A): disease-causing germline mutation(s), PMID:22059991

Identifier: ORPHA:32960
Parent terms: is a Genetic autoinflammatory syndrome with skin involvement; is a Autoinflammatory syndrome with immune deficiency; is a Hereditary periodic fever syndrome; is a Autoinflammatory syndrome with skin involvement
